Set: HLA-DRB1
Species: Homo sapiens
Database: Harmonizome dataset Pathway Commons Protein-Protein Interactions
Description: major histocompatibility complex, class II, DR beta 1. HLA-DRB1 belongs to the HLA class II beta chain paralogs. The class II molecule is a heterodimer consisting of an alpha (DRA) and a beta chain (DRB), both anchored in the membrane. It plays a central role in the immune system by presenting peptides derived from extracellular proteins. Class II molecules are expressed in antigen presenting cells (APC: B lymphocytes, dendritic cells, macrophages). The beta chain is approximately 26-28 kDa. It is encoded by 6 exons. Exon one encodes the leader peptide; exons 2 and 3 encode the two extracellular domains; exon 4 encodes the transmembrane domain; and exon 5 encodes the cytoplasmic tail. Within the DR molecule the beta chain contains all the polymorphisms specifying the peptide binding specificities. Hundreds of DRB1 alleles have been described and typing for these polymorphisms is routinely done for bone marrow and kidney transplantation. DRB1 is expressed at a level five times higher than its paralogs DRB3, DRB4 and DRB5. DRB1 is present in all individuals. Allelic variants of DRB1 are linked with either none or one of the genes DRB3, DRB4 and DRB5. There are 4 related pseudogenes: DRB2, DRB6, DRB7, DRB8 and DRB9. [provided by RefSeq, Jul 2008] (NCBI Entrez Gene Database, 3123)
Link: http://www.ncbi.nlm.nih.gov/gene/3123
Set type: interacting protein
Association: protein-protein associations from low-throughput or high-throughput protein-protein interaction data
Measurement: association by data aggregation

Genes (151):
ACTR1A, ACTR1B, ADAM10, ANXA11, ANXA6, ATP1B1, CALM1, CAMK2A, CBL, CD19, CD247, CD274, CD28, CD3D, CD3E, CD3G, CD63, CD74, CD80, CD81, CD86, CD9, CENPE, CMSS1, CSK,
CSNK1A1, CTSA, CTSB, CTSC, CTSD, CTSE, CTSF, CTSH, CTSK, CTSO, CTSS, DAAM1, DBNL, DNM1, DNM2, DNM3, DYNC1H1, DYNC1I1, DYNC1I2, DYNC1LI2, DYNC2H1, DYNC2LI1, DYNLL1, DYNLL2, FKBP1A,
FYB1, GALK1, GNAI1, GNAI2, GNAI3, GNAO1, GNAZ, GNB1, GNG2, GRAP2, GUCD1, HLA-A, HLA-DMA, HLA-DMB, HLA-DRA, HSP90AA1, HSP90AB1, HSPA8, IGLL1, IGSF8, ITGA6, ITGB1, ITK, KIF11, KIF15,
KIF18A, KIF20A, KIF22, KIF23, KIF26A, KIF2A, KIF2B, KIF2C, KIF3A, KIF3B, KIF3C, KIF4A, KIF4B, KIF5A, KIF5B, KIFAP3, KLC1, KLC2, KLC3, KLC4, LAT, LCK, LCP2, LGMN, MAGEA3,
MAP4K1, MAPK1, MAPK3, MARCHF1, MBP, MCAM, MME, MS4A1, NFATC2, NFATC3, NOP9, NOS3, OSBPL1A, PAG1, PDCD1, PDCD1LG2, PDIA6, PKM, PLCG1, PPP3CB, PRKCA, PRKCB, PRKCD, PRKCG, PRKCQ,
PTGFRN, PTK2, PTK2B, PTPN11, PTPN6, PTPRC, RAB7A, RACGAP1, RASGRP2, RGS1, RILP, SHC1, SLC3A2, SLC44A1, SLX9, SPHK1, SPTBN2, TFRC, TRIM21, TSPAN14, TSPAN9, UBC, VAV1, VCP, YWHAE,
ZAP70
